Udp glucuronic acid
Homo sapiens, DSigDB

Evidence: text mining of abstracts

Genes named with it (11):
- ATP8A2 (ATPase phospholipid transporting 8A2): PMID 19951951, 23792965, 24134926, 24586965, 19699703
- GYPE (glycophorin E (MNS blood group)): PMID 24459244, 23500526, 21878741, 24523115, 20161780, 20161780
- GLUD1 (glutamate dehydrogenase 1): PMID 20208157, 20057075, 20057075, 21502315, 21292001, 23792965
- DECR1 (2,4-dienoyl-CoA reductase 1): PMID 21878741, 23446989, 19632259, 24285344, 24961110, 20837661
- UGT1A10 (UDP glucuronosyltransferase family 1 member A10): PMID 19996319, 19996319, 24255116, 21745145, 21745145, 21745145
- CYGB (cytoglobin): PMID 23609606, 24961110, 24255116, 21511943, 20837661, 22808024
- NDUFA5 (NADH:ubiquinone oxidoreductase subunit A5): PMID 21502315, 20118241, 21984906, 20847005, 22023070, 20529859
- CYP2C8 (cytochrome P450 family 2 subfamily C member 8): PMID 21301807, 24961110, 21745145, 21888954, 21888954, 21888954
- UGT2B7 (UDP glucuronosyltransferase family 2 member B7): PMID 24459244, 20200232, 19821783, 21862693, 20657500, 22240840
- HAS2 (hyaluronan synthase 2): PMID 25081527, 24134926, 22887999, 23303191, 20501660, 21795679
- POMGNT2 (protein O-linked mannose N-acetylglucosaminyltransferase 2 (beta 1,4-)): PMID 23295490, 22235128, 19821783, 20693356, 23135544, 24558041
